Compounds and their targets, Probes & Drugs
Organism: Homo sapiens

CHEMBL3609300: BRD4 (biochemical pActivity 6.24); TAF1 (biochemical pActivity 6.39); PLK1 (cellular pActivity 9.04)
PD144668: BRD4 (biochemical pActivity 6.31)
PD144643: BRD4 (biochemical pActivity 6.34; cellular pActivity 5.85)
(S)-GSK852: BRD4 (biochemical pActivity 6.35)
PD144657: BRD4 (biochemical pActivity 6.35; cellular pActivity 5.55)
PD144638: BRD4 (biochemical pActivity 6.35; cellular pActivity 6.16)
PD145001: BRD4 (biochemical pActivity 6.38)
ZL0580: BRD4 (biochemical pActivity 6.38)
PMID26924192-Compound-23: BRD4 (biochemical pActivity 6.38)
PD144653: BRD4 (biochemical pActivity 6.38; cellular pActivity 6.06)
PD144655: BRD4 (biochemical pActivity 6.39; cellular pActivity 6.55)
PD144883: BRD4 (biochemical pActivity 6.4); BRD9 (biochemical pActivity 8.1)
ML118 Analog: BRD4 (biochemical pActivity 6.41)
PD145011: BRD4 (biochemical pActivity 6.42)
PD145013: BRD4 (biochemical pActivity 6.42)
PD132325: BRD4 (biochemical pActivity 6.42); CREBBP (biochemical pActivity 6.11)
PD144988: BRD4 (biochemical pActivity 6.43)
PD144646: BRD4 (biochemical pActivity 6.43; cellular pActivity 5.64)
PD172739: BRD4 (biochemical pActivity 6.43; cellular pActivity 6.43); PLK1 (biochemical pActivity 5.92)
WAY-657361: BRD4 (biochemical pActivity 6.46); BRDT (biochemical pActivity 5.85)
PD144642: BRD4 (biochemical pActivity 6.47; cellular pActivity 6.55)
PD145352: BRD4 (biochemical pActivity 6.48)
PD144651: BRD4 (biochemical pActivity 6.48; cellular pActivity 6.55)
PD172747: BRD4 (biochemical pActivity 6.51; cellular pActivity 6.51); PLK1 (biochemical pActivity 5.87)
PD145409: BRD4 (biochemical pActivity 6.52); BRDT (biochemical pActivity 5.96)
PD144648: BRD4 (biochemical pActivity 6.54; cellular pActivity 5.7)
PD144652: BRD4 (biochemical pActivity 6.55; cellular pActivity 5.85)
PD144656: BRD4 (biochemical pActivity 6.57; cellular pActivity 6.35)
PD144986: BRD4 (biochemical pActivity 6.58)
WWL0245: BRD4 (biochemical pActivity 6.59; cellular pActivity 6.6); PLK1 (biochemical pActivity 6.01)
BRD4 Inhibitor-30: BRD4 (biochemical pActivity 6.6); PLK1 (cellular pActivity 6.62)
MS402: BRD4 (biochemical pActivity 6.62)
ZEN-2759: BRD4 (biochemical pActivity 6.64)
PMID26924192-Compound-25: BRD4 (biochemical pActivity 6.66)
PD145400: BRD4 (biochemical pActivity 6.67); BRDT (biochemical pActivity 6.45)
WWL0202: BRD4 (biochemical pActivity 6.68; cellular pActivity 6.68); PLK1 (biochemical pActivity 5.9)
PD183059: BRD4 (biochemical pActivity 6.69); TERT (biochemical pActivity 6.13; cellular pActivity 6.62); PPO2 (biochemical pActivity 7.16)
PD121219: BRD4 (biochemical pActivity 6.71); PDE3A (biochemical pActivity 6.36)
PMID26924192-Compound-24: BRD4 (biochemical pActivity 6.72)
PD172751: BRD4 (biochemical pActivity 6.72; cellular pActivity 6.72); PLK1 (biochemical pActivity 6.19)
